# congenital myasthenic syndrome 7

Organism: Caenorhabditis elegans
Source: Alliance of Genome Resources disease annotations
Evidence codes: IEA electronic annotation

A congenital myasthenic syndrome characterized by autosomal dominant inheritance of presynaptic defects with onset of symptoms in early childhood that has material basis in heterozygous mutation in the SYT2 gene on chromosome 1q32.

Associated genes (3):
- snt-3 (C2 domain-containing protein): implicated via orthology, IEA based on SYT2 (Hsa)
- snt-2 (Synaptotagmin 2): implicated via orthology, IEA based on SYT2 (Hsa)
- snt-1 (C2 domain-containing protein;Synaptotagmin-1): implicated via orthology, IEA based on SYT2 (Hsa), Syt1 (Dme)

Identifier: DOID:0110659
Synonyms: CMS7; congenital myasthenic syndrome 7 presynaptic; congenital presynaptic myasthenic syndrome with or without motor neuropathy; MYSPC
Parent terms: is a autosomal dominant disease; is a congenital myasthenic syndrome
